Gene list: Human Metapneumovirus Infection
Species: Homo sapiens
Database: Harmonizome dataset DisGeNET Gene-Disease Associations
Link: https://www.disgenet.org/browser/0/1/0/C3874414
Set type: disease
Association: gene-disease associations curated from genetic association studies
Measurement: genetic association by data aggregation from genome-wide association and other genetic association studies

Genes (9):
CAMP IFITM3 ISYNA1 MAVS NCR1 PPIP5K1 SCT TNF TSLP
